# nucleobase-containing small molecule interconversion

Organism: Pseudomonas aeruginosa PAO1
Source: Gene Ontology annotations
Aspect: biological process
Evidence codes: IBA biological aspect of ancestor; IEA electronic annotation

The chemical reactions and pathways by which a nucleobase, nucleoside or nucleotide small molecule is synthesized from another nucleobase, nucleoside or nucleotide small molecule.

Genes annotated directly (5):
- relA (GTP pyrophosphokinase): involved in, IEA
- PA2726 (radical activating enzyme): involved in, IBA
- PA3480 (deoxycytidine triphosphate deaminase): involved in, IBA
- cmk (cytidylate kinase): involved in, IBA
- spoT (guanosine-3',5'-bis(diphosphate) 3'-pyrophosphohydrolase): involved in, IEA

Identifier: GO:0015949
Parent terms: is a nucleobase-containing small molecule metabolic process
